Organism: Homo sapiens
Source: Harmonizome dataset HMDB Metabolites of Enzymes
Set type: metabolite
Association: protein-metabolite associations by manual literature curation
Measurement: association by literature curation

Genes (34):
- PNLIPRP2 (pancreatic lipase related protein 2 (gene/pseudogene))
- APOA1 (apolipoprotein A1)
- MTTP (microsomal triglyceride transfer protein)
- LPL (lipoprotein lipase)
- APOA5 (apolipoprotein A5)
- CPT1A (carnitine palmitoyltransferase 1A)
- CETP (cholesteryl ester transfer protein)
- PLB1 (phospholipase B1)
- SLC27A1 (solute carrier family 27 member 1)
- APOB (apolipoprotein B)
- LIPA (lipase A, lysosomal acid type)
- MOGAT2 (monoacylglycerol O-acyltransferase 2)
- MGLL (monoglyceride lipase)
- LIPG (lipase G, endothelial type)
- CPT1B (carnitine palmitoyltransferase 1B)
- PNLIP (pancreatic lipase)
- CPT2 (carnitine palmitoyltransferase 2)
- MOGAT3 (monoacylglycerol O-acyltransferase 3)
- LIPC (lipase C, hepatic type)
- PNPLA4 (patatin like domain 4, phospholipase and triacylglycerol lipase)
- CES1 (carboxylesterase 1)
- P4HB (prolyl 4-hydroxylase subunit beta)
- DGAT1 (diacylglycerol O-acyltransferase 1)
- MOGAT1 (monoacylglycerol O-acyltransferase 1)
- PNPLA3 (patatin like domain 3, 1-acylglycerol-3-phosphate O-acyltransferase)
- DGAT2 (diacylglycerol O-acyltransferase 2)
- APOC3 (apolipoprotein C3)
- CD36 (CD36 molecule (CD36 blood group))
- APOE (apolipoprotein E)
- APOA4 (apolipoprotein A4)
- CEL (carboxyl ester lipase)
- LIPF (lipase F, gastric type)
- LIPE (lipase E, hormone sensitive type)
- PNLIPRP1 (pancreatic lipase related protein 1)

Set: TG(20:1(11Z)/14:0/20:4(8Z,11Z,14Z,17Z))
Link: http://www.hmdb.ca/metabolites/HMDB50314
